Organism: Arabidopsis thaliana
Source: Gene Ontology annotations
Aspect: biological process
Evidence codes: IEA electronic annotation; IMP mutant phenotype

Genes annotated directly (3):
- GR-RBP2 (glycine-rich RNA-binding protein 2): involved in, IEA
- AT5G64950: acts upstream of or within, IMP PMID:30059532
- GRP4 (glycine-rich RNA-binding protein 4): involved in, IEA

Further genes annotated to more specific terms (97):
- AT5G54580 (RNA-binding (RRM/RBD/RNP motifs) family protein)
- MEF18
- AT5G05990
- AT4G02820 (Pentatricopeptide repeat (PPR) superfamily protein)
- AT1G07590 (Tetratricopeptide repeat (TPR)-like superfamily protein)
- AT2G20710 (Tetratricopeptide repeat (TPR)-like superfamily protein)
- EMB2794 (Tetratricopeptide repeat (TPR)-like superfamily protein)
- SLG1 (Tetratricopeptide repeat (TPR)-like superfamily protein)
- AT4G01990 (Tetratricopeptide repeat (TPR)-like superfamily protein)
- PTAC15 (plastid transcriptionally active 15)
- AT2G28050 (Pentatricopeptide repeat (PPR) superfamily protein)
- AT1G60770 (Tetratricopeptide repeat (TPR)-like superfamily protein)
- MEF20
- AT1G02150 (Tetratricopeptide repeat (TPR)-like superfamily protein)
- ALATS (Alanyl-tRNA synthetase)
- RIF10 (polyribonucleotide nucleotidyltransferase)
- AT1G15870
- MORF1 (multiple organellar RNA editing factor)
- AT1G06710 (Tetratricopeptide repeat (TPR)-like superfamily protein)
- AT5G46920 (Intron maturase, type II family protein)
- OTP87 (pentatricopeptide (PPR) repeat-containing protein)
- SCA3 (DNA/RNA polymerases superfamily protein)
- AT4G36390 (Methylthiotransferase)
- AT3G13880 (Tetratricopeptide repeat (TPR)-like superfamily protein)
- AT1G29880 (glycyl-tRNA synthetase / glycine-tRNA ligase)
- GR-RBP3 (glycine-rich RNA-binding protein 3)
- AT3G16010 (Pentatricopeptide repeat (PPR-like) superfamily protein)
- AT1G28000 (Pentatricopeptide repeat (PPR) superfamily protein)
- AT2G39790
- AT5G14580 (polyribonucleotide nucleotidyltransferase)
- EMB3101 (Tetratricopeptide repeat (TPR)-like superfamily protein)
- AT1G72530 (plastid developmental protein DAG)
- AT1G29870 (tRNA synthetase class II (G, H, P and S) family protein)
- AT4G27340 (Met-10+ like family protein)
- AT4G19440 (Tetratricopeptide repeat (TPR)-like superfamily protein)
- AT5G61400 (Pentatricopeptide repeat (PPR) superfamily protein)
- RPF1 (RNA processing FACTOR)
- MEF19
- AT1G62910 (Pentatricopeptide repeat (PPR) superfamily protein)
- MORF4 (high molecular weight subunit-like glutenin)
- AT2G39795
- MEF22
- AT1G02370 (Tetratricopeptide repeat (TPR)-like superfamily protein)
- MORF6 (plastid developmental protein DAG)
- AT2G46190
- nMAT1 (Intron maturase, type II family protein)
- AT5G27460 (Tetratricopeptide repeat (TPR)-like superfamily protein)
- AT5G04050 (RNA-directed DNA polymerase (reverse transcriptase))
- AT4G01400 (oligomeric golgi complex subunit-like protein)
- SRS (Seryl-tRNA synthetase)
- AT5G09450 (Tetratricopeptide repeat (TPR)-like superfamily protein)
- RIP1 (cobalt ion binding protein)
- AT4G21705 (Tetratricopeptide repeat (TPR)-like superfamily protein)
- MTSSB (mitochondrially targeted single-stranded DNA binding protein)
- TRZ4 (tRNAse Z4)
- AT3G11350 (Pentatricopeptide repeat (PPR) superfamily protein)
- AT5G64710 (Putative endonuclease or glycosyl hydrolase)
- MEF3 (Pentatricopeptide repeat (PPR) superfamily protein)
- AT1G66345 (Pentatricopeptide repeat (PPR) superfamily protein)
- TRZ3 (tRNAse Z3)
- AT3G27550 (RNA-binding CRS1 / YhbY (CRM) domain protein)
- AT5G02050
- AT1G64310 (Tetratricopeptide repeat (TPR)-like superfamily protein)
- AT1G15480 (Tetratricopeptide repeat (TPR)-like superfamily protein)
- AT2G46050 (Pentatricopeptide repeat (PPR-like) superfamily protein)
- AT2G17580 (Polynucleotide adenylyltransferase family protein)
- AT4G11690 (Pentatricopeptide repeat (PPR-like) superfamily protein)
- AT3G02330 (Pentatricopeptide repeat (PPR) superfamily protein)
- AT1G34160 (Tetratricopeptide repeat (TPR)-like superfamily protein)
- AT1G12300 (Tetratricopeptide repeat (TPR)-like superfamily protein)
- GR-RBP5 (glycine-rich RNA-binding protein 5)
- AT4G28010 (Tetratricopeptide repeat (TPR)-like superfamily protein)
- AT4G15640 (adenylyl cyclase)
- AT5G15700 (DNA/RNA polymerases superfamily protein)
- REME1 (Pentatricopeptide repeat (PPR) superfamily protein)
- SLO2 (Pentatricopeptide repeat (PPR) superfamily protein)
- MGP3 (male gametophyte defective 3)
- EMB2768
- MORF2
- AT3G48810 (Pentatricopeptide repeat (PPR) superfamily protein)
- AT2G13440 (glucose-inhibited division family A protein)
- AT1G74350 (Intron maturase, type II family protein)
- AT1G52620 (Pentatricopeptide repeat (PPR) superfamily protein)
- AT3G20930 (RNA-binding (RRM/RBD/RNP motifs) family protein)
- AT3G22150 (Tetratricopeptide repeat (TPR)-like superfamily protein)
- MEF29 (Pentatricopeptide repeat (PPR) superfamily protein)
- MORF3 (plastid developmental protein DAG)
- RAP (RAP)
- AT1G28020 (Tetratricopeptide repeat (TPR)-like superfamily protein)
- AT3G15590 (Tetratricopeptide repeat (TPR)-like superfamily protein)
- AT1G19290 (Pentatricopeptide repeat (PPR) superfamily protein)
- AT3G11380 (Pentatricopeptide repeat (PPR) superfamily protein)
- AT5G39840 (ATP-dependent RNA helicase)
- PPR596 (PENTATRICOPEPTIDE REPEAT 596)
- ATSUV3 (ATP-dependent RNA helicase)
- AT1G32580 (plastid developmental protein DAG)
- MEF21

GO term: mitochondrial RNA metabolic process
The chemical reactions and pathways involving RNA transcribed from the mitochondrial genome and occurring in the mitochondrion.
Identifier: GO:0000959
Parent terms: is a RNA metabolic process
Child terms with annotated genes: mitochondrial RNA catabolic process (8); mitochondrial RNA processing (54); mitochondrial transcription (4); termination of mitochondrial transcription (1); tRNA aminoacylation for mitochondrial protein translation (5); mitochondrial mRNA processing (12); mitochondrial tRNA processing (5); mitochondrial RNA modification (54)
